Organism: Homo sapiens
Source: DSigDB
Evidence: approved drug, PubChem bioassay activity

Targets (2):
- PTGS1 (prostaglandin-endoperoxide synthase 1)
- PTGS2 (prostaglandin-endoperoxide synthase 2)

Compound: BROMFENAC SODIUM
